Gene set: PMC7477402-jcav11p6122s8.xlsx-N Up FC 4 From GSE60542-GENE SYMBOL
Species: Homo sapiens
Database: Enrichr library Rummagene signatures
Study: PMC7477402, GSE60542
Set type: gene sets mined from supplementary tables of open-access papers
Resource: https://rummagene.com/

Labelled up (50):
- AMIGO2 (adhesion molecule with Ig like domain 2)
- C2CD4A (C2 calcium dependent domain containing 4A)
- CAMK2N1 (calcium/calmodulin dependent protein kinase II inhibitor 1)
- CBLN1 (cerebellin 1 precursor)
- CDH3 (cadherin 3)
- CITED1 (Cbp/p300 interacting transactivator with ED-rich tail 1)
- CLDN1 (claudin 1)
- CLDN10 (claudin 10)
- COMP (cartilage oligomeric matrix protein)
- DCSTAMP (dendrocyte expressed seven transmembrane protein)
- DPP4 (dipeptidyl peptidase 4)
- DUSP4 (dual specificity phosphatase 4)
- EVA1A (eva-1 homolog A, regulator of programmed cell death)
- FAM20A (FAM20A golgi associated secretory pathway pseudokinase)
- FN1 (fibronectin 1)
- GABRB2 (gamma-aminobutyric acid type A receptor subunit beta2)
- IGFL2 (IGF like family member 2)
- IGFL3 (IGF like family member 3)
- IGFL4 (IGF like family member 4)
- KCNJ2 (potassium inwardly rectifying channel subfamily J member 2)
- KCNN4 (potassium calcium-activated channel subfamily N member 4)
- KLK10 (kallikrein related peptidase 10)
- KLK11 (kallikrein related peptidase 11)
- KLK7 (kallikrein related peptidase 7)
- LAMB3 (laminin subunit beta 3)
- LEMD1 (LEM domain containing 1)
- LIPH (lipase H)
- LPAR5 (lysophosphatidic acid receptor 5)
- LRP4 (LDL receptor related protein 4)
- LRRK2 (leucine rich repeat kinase 2)
- MXRA8 (matrix remodeling associated 8)
- NELL2 (neural EGFL like 2)
- NFE2L3 (NFE2 like bZIP transcription factor 3)
- PDZK1IP1 (PDZK1 interacting protein 1)
- PDZRN4 (PDZ domain containing ring finger 4)
- PROS1 (protein S)
- PRR15 (proline rich 15)
- QPCT (glutaminyl-peptide cyclotransferase)
- RXRG (retinoid X receptor gamma)
- RYR1 (ryanodine receptor 1)
- SFTPB (surfactant protein B)
- SLC27A6 (solute carrier family 27 member 6)
- SLC34A2 (solute carrier family 34 member 2)
- SYTL5 (synaptotagmin like 5)
- TM4SF4 (transmembrane 4 L six family member 4)
- TMPRSS4 (transmembrane serine protease 4)
- TNFRSF12A (TNF receptor superfamily member 12A)
- TRPC5 (transient receptor potential cation channel subfamily C member 5)
- ZCCHC12 (zinc finger CCHC-type containing 12)
- ZCCHC18 (zinc finger CCHC-type containing 18)
